response to L-leucine
Mus musculus, Gene Ontology annotations

Any process that results in a change in state or activity of a cell or an organism (in terms of movement, secretion, enzyme production, gene expression, etc.) as a result of a L-leucine stimulus.

Identifier: GO:0043201
Parent terms: is a response to amino acid; is a response to nitrogen compound; is a response to oxygen-containing compound
Child terms with annotated genes: cellular response to L-leucine (13)
Aspect: biological process
Evidence codes: IEA electronic annotation; ISO sequence orthology

Genes annotated directly (4):
- Pik3ca (phosphatidylinositol-4,5-bisphosphate 3-kinase catalytic subunit alpha): involved in, IEA
- Pdx1 (pancreatic and duodenal homeobox 1): involved in, IEA
- Glud1 (glutamate dehydrogenase 1): involved in, ISO
- Pik3c3 (phosphatidylinositol 3-kinase catalytic subunit type 3): involved in, IEA

Further genes annotated to more specific terms (13):
Rptor, Sesn1, Ubr2, Klhl22, Sesn2, Rragd, Ubr1, Hnf1a, Lars1, Mtor, Ep300, Sesn3, Stambpl1
